Organism: Arabidopsis thaliana
Source: Gene Ontology annotations
Aspect: biological process
Evidence codes: IEA electronic annotation; IEP expression pattern; IMP mutant phenotype

Genes annotated directly (8):
- SBE2.1 (starch branching enzyme 2.1): involved in, IEP; IEA
- SBE2.2 (starch branching enzyme 2.2): involved in, IEP; IEA
- CSD2 (copper/zinc superoxide dismutase 2): involved in, IEP PMID:18392778
- WOL (CHASE domain containing histidine kinase protein): involved in, IMP PMID:15923327
- ELO1 (Paxneb protein-like protein): involved in, IMP PMID:17565971
- CSD1 (copper/zinc superoxide dismutase 1): involved in, IEP PMID:18392778
- ABCI21 (P-loop containing nucleoside triphosphate hydrolases superfamily protein): acts upstream of or within, IEP
- HK3 (histidine kinase 3): involved in, IMP PMID:15923327

Further genes annotated to more specific terms (3):
- AT5G10020 (Leucine-rich receptor-like protein kinase family protein)
- PAP1
- TOR (target of rapamycin)

GO term: cellular response to sucrose stimulus
Any process that results in a change in state or activity of a cell (in terms of movement, secretion, enzyme production, gene expression, etc.) as a result of a sucrose stimulus.
Identifier: GO:0071329
Parent terms: is a response to sucrose; is a cellular response to disaccharide stimulus
Child terms with annotated genes: sucrose mediated signaling (3)
